# nuclear chromatin (GO:0000790)

Organism: Caenorhabditis elegans
Source: WormEnrichr library GO Cellular Component GeneRIF
Set type: genes linked to the term through PubMed papers that mention both

Genes (38):
baf-1, bet-1, capg-1, cec-4, clk-1, daf-16, elt-1, elt-3, emr-1, gsp-2, ham-3, hda-1, hsp-16.2, lem-3, lem-4, let-60, let-7, mdf-1, mel-28, met-2, morc-1, nhr-25, odr-1, pot-1, prg-1,
rpb-2, scc-3, set-17, set-25, sid-1, sig-7, smo-1, snpc-4, sun-1, swsn-2.2, top-2, vrk-1, wapl-1
